Gene set: GOBP_NEGATIVE_REGULATION_OF_INTRACELLULAR_SIGNAL_TRANSDUCTION
Species: Homo sapiens
Database: MSigDB 2026.2.Hs, GO biological process
Description: negative regulation of intracellular signal transduction
Exact source: GO:1902532

Members (774):
PYDC2 PRKAR1B ARHGAP30 IGBP1 PRKN INSIG2 CARD8 DLC1 MIR185 TAF1 TBC1D7 PRKDC MIR508 UBR1 TIPE1 PDE6A TIFAB GBP1 PARP1 PTPRC NDUFC2 DRD3 OTUD7B TANK MEN1
FOXM1 PCBP2 SEMA6A SMAD6 NFKBIL1 STK38 SMPDL3A MIR34B HSPA5 SIKE1 NCK1 CSK IL10 ISL1 IKBKG STMN3 THEM4 ARHGAP24 CRKL ERRFI1 CASTOR2 WNT4 ARHGAP45 SLC8A1 GDF15
FKBP5 PTPN2 TNIP3 PRKAA2 NCOR2 HOMER2 USP49 MAPK3 MDM4 DUSP13B STK25 CNKSR3 MARVELD3 TGFBR3 MIR19A EPHB2 SPAAR SIRT1 TREX1 WWC3 GREM1 SIRT3 NKIRAS1 TRIM11 ABHD17A
TRIM40 RASA4 KLF4 YAP1 UACA MIR133A1 ESR1 MAP3K20 FAF1 DGKG DDRGK1 TLE1 PSCA CRY1 MIR1-1 RNF125 STRIP1 RASA4B EPHA4 MIR27B EPHA7 MUC1 CYRIB SLC8A3 VPS18
MORN3 TAF9 CPTP CLU RELA GPS2 MAPK7 PPP2CB CSNK1E PPM1A SH3GL2 RPS6KA6 HERPUD1 NLRP2 MIR4691 CARD19 YWHAZ PEBP1 PREX1 PDE11A PDE1C OVOL2 DNAJA3 LILRB4 SMARCA4
STUB1 EDN1 PPP5C ENO1 ERBIN LZTR1 PELI2 CTNND1 GIT1 CASTOR3P AKT1 HIF1A RIPOR2 TRIM32 OTUD3 TRAP1 CACTIN CYP26A1 DDIT3 DAB2 PPP1R15A GPATCH3 GSK3B PDE4B ZNRF4
PARP10 MIR449A INPP5E FBXL2 FGF2 RASGRF1 PDE3B CALR CD2AP THBS1 SYVN1 USP7 TRAF1 FBP1 MYOZ1 PDE8B ACTN3 IFI35 PRKAA1 SKA1 SYNGAP1 MIF CHRNA7 PRAME ZDHHC18
CYP26B1 MIR133B PP2D1 WWC1 ITPR1 RBM12 AIM2 UBE2N PPP1R15B PKIA FZD1 TMC8 PPIF CASP8 TULP3 PMEPA1 SCAI PLIN5 USP18 TAF9B UFD1 IGF1R MYC PRMT2IP NCK2
TAF3 CGNL1 PDE10A STYXL2 MIR483 MAGI2 RHOH TREM2 WNK1 SPRY1 KICS2 BAG5 TRIB3 PIN1 NFE2L2 RUBCN PPEF2 CIT SESN1 MIR200C PRMT5 TGFB2 TRIM31 USP20 DNAJB9
PRKAR1A ARHGAP44 QARS1 MAPKAP1 MIR497 PLAUR DRD2 ATF6B HLA-G HSPA1A STRN4 HYAL2 ARRB2 DDIAS CRYBA1 MAPKBP1 C1QTNF3 INS PDCD6 TRIM28 TCF7L2 RIPOR1 CSNK1A1 STK11 PTPN1
NPRL2 ZC3H12A HACD3 WNK2 NFKBIE MLXIPL AGT DUSP16 MAP2K5 VHL BCL3 RASAL3 MIR101-1 WTIP PRAP1 IRAK2 GRAMD4 BRD4 ARHGEF2 NLK ITGB1BP1 FOXH1 RNF152 RNF167 TRIM59
TNFAIP1 SLIT2 RPS6KB1 USP10 PAQR3 ACKR3 LAX1 YJU2 MIR885 TMBIM6 PRNP GSTP1 PRKACA FNIP1 STING1 PDE6B MYOZ2 NR1H4 ZNF366 CA3 RBX1 CXCL12 RCAN1 LINC01134 UCMA
PHB1 NOS3 TRIM39 PHLPP1 MIR15B INPP5K TPT1 EZR ING2 AARS2 SHANK2 AKT2 RORA SMPD1 PRKACB DLG1 NODAL RACK1 ATM SLC39A8 PLK3 MIR205 TAOK3 ENG PYDC5
SPI1 TSC2 SEH1L F2RL1 SIRT7 IRAK3 CD44 NLRP3 TMSB4X ATF3 MIR23A MIR375 MIR26B DUSP26 HOMER3 MIR34A SNAI1 MAGEA3 LAMP2 MIR29C MIR29B1 ABL2 ATAD5 CCN3 MDM2
CASTOR1 DDIT4 HEYL TKFC NPRL3 KANK2 SPRED2 ARHGAP29 C1QBP PRMT2 SKA3 YWHAG MINAR1 LYPLAL1 SPRY2 DEFB114 SRC SAR1A SOD2 PTPRR WWC2 NLRC3 MIR92B LPAR1 PDE1A
IRGM WDR24 TNIP1 PDE2A DYRK1A MAPKAPK5 SZT2 SFRP5 NPPA SLA2 AJUBA PIK3IP1 FKBP1B SPRY3 RASIP1 ADIPOQ DAB2IP RNF170 FAM120A UCHL1 MIR34C DUSP2 MAP2K3 ITGA3 SIVA1
STAT1 RNF39 MSTN CPNE1 ADGRG3 PDCD4 CHRNA9 HEG1 CUL3 STRN3 RFFL UFL1 DUSP10 TSC1 MOB4 ARHGAP12 IRAK1 AXIN1 DUSP3 MMP3 CLOCK SKI CCDC125 MIR132 TRIM15
HSPB1 PARK7 DUSP1 RIOK3 MIR206 DHX58 NOG PDE1B ADIPOR1 PDE3A BFAR CYP26C1 CDK5RAP3 PSENEN SLMAP CTNNB1 RASA3 PRDM15 CREBRF BANK1 FNIP2 LYN PHLDA3 PLEKHA1 MIR323A
WDR91 TRIM60 MIR27A CNOT2 ACE2 DYRK2 CAV3 PPT1 MIRLET7G ATF4 ARMC10 TP63 MIR130A MIR21 PSMD10 NOP53 SEC13 ZNF385A CD200 KCTD10 PTTG1IP AIDA AURKB SPRED3 MAPK14
DGKD ABCA7 ZMYND11 DDX3X IL1B CSNK2A1 PINK1 RPS6KA1 MIR424 ATXN3L RAB7B EMILIN1 UBQLN1 PPM1B HTRA2 MIR20A CD300A CIB1 TRIB1 LEMD2 NMI CAV1 LMO3 SBNO1 STAT3
HDAC1 TRIM65 AARS1 MIR145 NME5 MARK3 SPSB3 PREX2 PTPRS VGLL4 KDM1A PYCARD SH3RF2 PTGS2 DUSP8 PPP1R10 RAD54B CD74 MISO1 VEGFA ARHGAP35 MIR26A1 DUSP6 TSPAN6 SELENOS
NLRC5 MIR149 FBXW7 MMP9 XBP1 CILP ASXL1 SNAI2 SH3BP4 PPIA DUSP7 ITFG2 G2E3 KCTD13 UBR2 RANBP9 MIOS SH3BP1 MIR138-1 CD22 PDE4D PPP2R1A CTBP1 VCP INPP5A
ENDOG PYDC1 NPC1 P2RX7 MFN2 MKRN2 VPS11 RGS2 PRKAR2A NFKBIA AZI2 CNOT1 BCL2 NKIRAS2 HDAC7 SPRY4 HUWE1 DEPDC5 MARCHF7 APOE TMEM127 ARHGAP25 CYLD MEFV NPLOC4
MECOM PPP6C CNOT9 MIR17 BANF1 MARCHF5 WNT1 TNFAIP3 SNIP1 SLC24A4 PARL MIR9-1 STAMBP FOXP1 OGT ZBTB7A ZDHHC12 LIMD1 RASAL1 MUL1 HSPA8 DLG5 TLR4 MIR199A1 CREB3
ABHD8 MIR221 DEPTOR PTPRJ NOL3 NF1 VEPH1 DKK1 GSK3A CHORDC1 MAD1L1 HAPSTR1 ARHGAP17 SFRP1 IFI16 SAR1B MIR195 NR0B1 RGS14 INSIG1 DUSP4 AKT3 PPARG PLEK FLCN
AKT1S1 MIR223 KLHL31 PRKAR2B LILRA4 OPA1 DUSP5 CHRNA10 TBK1 CCDC22 CRY2 NCOR1 PTEN FBLN1 RASA2 MIR92A1 TMEM161A DUSP19 PDE7A PIP5KL1 PPEF1 HDAC3 GATA4 TWIST1 MAD2L1BP
FYN PDE8A MIR29A RNF34 MIR365A CBLC UBE3A NOC2L EGLN1 SFRP2 TARBP2 TXNDC12 ARRB1 GPER1 ANXA4 MIRLET7F1 NUP62 NONO PIK3R2 ENPP3 DUSP29 TCF21 EPM2A SH2B3 DYRK3
GBA1 KANK1 MIR503 TAX1BP1 DUSP9 HYOU1 GABARAP PDE6C PRMT1 YBX3 URI1 RAB13 PPP2CA FOXO1 MIR766 LRRK2 SPRED1 PIAS4 MIR16-1 SESN3 NHERF1 HIPK3 BRCA1 ZNFX1 TRIAP1
SMAD7 MAP2K1 FKTN NLRX1 PYCR1 HMGA2 MIR15A DAG1 GMIP PDE5A UBE2D1 PER1 PDE4C DNAJA1 MAPK8IP1 WFS1 NLRP12 LBH SIRPA STRIP2 CHP1 ATAD3A PRKCD MIR30C2 EIF3A
FOXJ1 ATXN3 UBE2W KPTN EID2 EZH2 ZNF675 MIR204 PDE7B RIPK1 CCAR2 EPO PPARA DACT1 SESN2 PIK3CB ATP2B4 NLRP6 FHL2 CDKN2D PTPN22 MYOC PDE9A PDE4A ITCH
MIR218-1 BCL2L1 NR1D1 FAM89B SMAD4 PELI1 BMAL1 AMBP FBXO7 SYNJ2BP LRP1 ARHGAP22 DSG3 BCL2L12 WDR59 MIR140 CDK12 SEC14L1 CREB3L1 PIAS2 LDLRAD4 BMP7 PLD3 MIR146A
